GO0031588 amp activated protein kinase complex
Mus musculus, miEAA, miRWalk GO mature

microRNAs (4):
- mmu-miR-149-5p
- mmu-miR-340-5p
- mmu-miR-34b-5p
- mmu-miR-362-5p
